# MP_IMPAIRED_CENTRAL_NERVOUS_SYSTEM_REGENERATION

Organism: Mus musculus
Source: MSigDB 2026.2.Mm, Mammalian Phenotype Ontology

decrease in the renewal, repair, and/or regrowth of central nervous system tissue following injury or disease

Members (5):
- Rhoq (ras homolog family member Q)
- Tnfrsf1a (tumor necrosis factor receptor superfamily, member 1a)
- Ptprf (protein tyrosine phosphatase receptor type F)
- Avil (advillin)
- Tnfrsf1b (tumor necrosis factor receptor superfamily, member 1b)

Exact source: MP:0030012
